lymphocyte mediated immunity
Homo sapiens, Harmonizome dataset GO Biological Process Annotations 2023

Any process involved in the carrying out of an immune response by a lymphocyte. (Gene Ontology, GO_0002449)

Link: http://amigo.geneontology.org/amigo/term/GO_0002449
Set type: biological process
Association: gene-biological process associations from curated gene annotations
Measurement: association by literature curation

Genes (17):
CD46, CD8A, BTN3A2, KLRD1, MYO1G, SLA2, CR2, C4BPA, KLRC2, JAG1, MSH2, CR1, CD70, BTN3A3, SCART1, CR1L, GNL1
